protein O-linked glycosylation via mannose
Danio rerio, Gene Ontology annotations

A glycoprotein biosynthetic process starting with the covalent linkage of a mannose via an alpha-glycosidic bond to the oxygen atom of a serine or threonine side chain in a protein, which can be further elongated with the sequential addition of sugar units resulting in the formation of a protein O-linked glycan.

Identifier: GO:0035269
Synonyms: protein amino acid O-linked mannosylation
Parent terms: is a protein O-linked glycosylation
Aspect: biological process
Evidence codes: IBA biological aspect of ancestor; IEA electronic annotation; IGI genetic interaction; IMP mutant phenotype; ISS sequence or structural similarity

Genes annotated directly (11):
- tmtc4 (transmembrane O-mannosyltransferase targeting cadherins 4): involved in, IBA
- crppa (CDP-L-ribitol pyrophosphorylase A): involved in, IMP PMID:22522421; IBA
- pomgnt2 (protein O-linked mannose N-acetylglucosaminyltransferase 2 (beta 1,4-)): involved in, ISS; IBA
- pomt2 (protein-O-mannosyltransferase 2): acts upstream of or within, IGI with pomt1 PMID:20466645 | involved in, IBA
- tmtc3 (transmembrane O-mannosyltransferase targeting cadherins 3): involved in, IEA
- b4gat1 (beta-1,4-glucuronyltransferase 1): involved in, ISS; IBA
- tmtc1 (transmembrane O-mannosyltransferase targeting cadherins 1): involved in, IBA
- pomt1 (protein-O-mannosyltransferase 1): acts upstream of or within, IGI with pomt2 PMID:20466645; IMP PMID:38272461 | involved in, IBA
- large2 (LARGE xylosyl- and glucuronyltransferase 2): involved in, ISS; IBA; IEA
- rxylt1 (ribitol xylosyltransferase 1): involved in, IEA; ISS; IBA
- large1 (LARGE xylosyl- and glucuronyltransferase 1): involved in, ISS; IBA; IEA
